Organism: Xenopus laevis
Source: Gene Ontology annotations
Aspect: biological process
Evidence codes: IEA electronic annotation; ISS sequence or structural similarity

Genes annotated directly (1):
- guf1.L (GTP binding elongation factor GUF1 L homeolog): acts upstream of or within, IEA

Genes annotated directly: acts upstream of or within, ISS (8):
- cirbp.L (cold inducible RNA binding protein L homeolog)
- fmr1.L (fragile X messenger ribonucleoprotein 1 L homeolog)
- fmr1.S (fragile X messenger ribonucleoprotein 1 S homeolog)
- cirbp.S (cold inducible RNA binding protein S homeolog)
- fxr1.S (FMR1 autosomal homolog 1 S homeolog)
- zcchc4.S (zinc finger CCHC-type containing 4 S homeolog)
- fxr1.L (FMR1 autosomal homolog 1 L homeolog)
- pym1.L (PYM homolog 1, exon junction complex associated factor L homeolog)

Further genes annotated to more specific terms (6):
- dazl.L (deleted in azoospermia-like L homeolog)
- dhx29.L (DEAH-box helicase 29 L homeolog)
- dhx9.L (DEAH-box helicase 9 L homeolog)
- eif5a2.S
- lin28a.S (lin-28 homolog A S homeolog)
- smyd5.L (SMYD family member 5 L homeolog)

GO term: positive regulation of translation
Any process that activates or increases the frequency, rate or extent of the chemical reactions and pathways resulting in the formation of proteins by the translation of mRNA or circRNA.
Identifier: GO:0045727
Synonyms: positive regulation of protein anabolism; positive regulation of protein biosynthesis; positive regulation of protein biosynthetic process; positive regulation of protein formation; positive regulation of protein synthesis; up regulation of protein biosynthetic process
Parent terms: is a regulation of translation; is a positive regulation of gene expression; is a positive regulation of protein metabolic process
Regulates: positively regulates translation
Child terms with annotated genes: positive regulation of translational elongation (2); positive regulation of translational termination (1); positive regulation of translational initiation (2); positive regulation of cytoplasmic translation (2)
